# RTF1

Organism: Saccharomyces cerevisiae
Source: YeastEnrichr library GO Biological Process 2018
Set type: genes annotated to a Gene Ontology biological process

Genes (55):
- TAF14 (TATA-binding protein-associated factor TAF14)
- SPT5 (transcription elongation factor SPT5)
- SSL2 (TFIIH/NER complex ATPase/helicase subunit SSL2)
- TFG1 (transcription factor IIF subunit TFG1)
- ARP9 (Arp9p)
- RPB11 (DNA-directed RNA polymerase II core subunit RPB11)
- RSF1 (Rsf1p)
- RSC30 (Rsc30p)
- TAF11 (TATA-binding protein-associated factor TAF11)
- TAF7 (TATA-binding protein-associated factor TAF7)
- TAF10 (Taf10p)
- TAF12 (Taf12p)
- SPT2 (Spt2p)
- SEN1 (DNA/RNA helicase SEN1)
- ESS1 (peptidylprolyl isomerase ESS1)
- RSC58 (Rsc58p)
- RCO1 (Rco1p)
- CDC73 (Cdc73p)
- TAF1 (histone acetyltransferase)
- FKH1 (forkhead family transcription factor FKH1)
- HIR1 (Hir1p)
- TAF13 (Taf13p)
- SPT16 (chromatin-remodeling protein SPT16)
- HTL1 (Htl1p)
- RAD2 (ssDNA endodeoxyribonuclease RAD2)
- SPT6 (chromatin-remodeling histone chaperone SPT6)
- MFT1 (Mft1p)
- CCR4 (CCR4-NOT core exoribonuclease subunit CCR4)
- TOA1 (transcription initiation factor IIA large subunit)
- CDC36 (CCR4-NOT core subunit CDC36)
- SRB4 (Srb4p)
- TAF5 (chromatin modification protein)
- SFH1 (Sfh1p)
- CDC39 (CCR4-NOT core subunit CDC39)
- BRE1 (E3 ubiquitin-protein ligase BRE1)
- TFG2 (transcription factor IIF subunit TFG2)
- REB1 (DNA-binding protein REB1)
- SRB5 (Srb5p)
- RAD3 (TFIIH/NER complex ATP-dependent 5'-3' DNA helicase subunit RAD3)
- SSL1 (TFIIH/NER complex subunit SSL1)
- TAF2 (transcription initiation factor TFIID subunit TAF2)
- SPT15 (TATA-binding protein)
- CCL1 (TFIIH complex kinase subunit CCL1)
- TAF9 (chromatin modification protein)
- TAF8 (Taf8p)
- TAF4 (Taf4p)
- ARP7 (Arp7p)
- CHD1 (chromatin-remodeling ATPase CHD1)
- TAF6 (TATA-binding protein-associated factor TAF6)
- NPL6 (Npl6p)
- TAF3 (Taf3p)
- LDB7 (Ldb7p)
- PCF11 (Pcf11p)
- TOA2 (transcription initiation factor IIA subunit gamma)
- SPT3 (transcriptional regulator SPT3)
